# dilatation of the ascending aorta

Organism: Homo sapiens
Source: Harmonizome dataset HPO Gene-Disease Associations
Set type: phenotype
Association: gene-phenotype associations by mapping disease genes to disease phenotypes
Measurement: association by data aggregation

Genes (27):
- ACTA2 (actin alpha 2, smooth muscle)
- B3GAT3 (beta-1,3-glucuronyltransferase 3)
- BCR (BCR activator of RhoGEF and GTPase)
- COL1A1 (collagen type I alpha 1 chain)
- COL3A1 (collagen type III alpha 1 chain)
- COL5A1 (collagen type V alpha 1 chain)
- COL5A2 (collagen type V alpha 2 chain)
- CRKL (CRK like proto-oncogene, adaptor protein)
- EFEMP2 (EGF-like fibulin extracellular matrix protein 2)
- FBLN5 (fibulin 5)
- FBN1 (fibrillin 1)
- FBN2 (fibrillin 2)
- FLNA (filamin A)
- FMR1 (fragile X messenger ribonucleoprotein 1)
- HLA-B (major histocompatibility complex, class I, B)
- IL12B (interleukin 12B)
- LMNA (lamin A/C)
- MAPK1 (mitogen-activated protein kinase 1)
- MED12 (mediator complex subunit 12)
- MLX (MAX dimerization protein MLX)
- NOD2 (nucleotide binding oligomerization domain containing 2)
- PTPN22 (protein tyrosine phosphatase non-receptor type 22)
- SLC2A10 (solute carrier family 2 member 10)
- TGFBR1 (transforming growth factor beta receptor 1)
- TGFBR2 (transforming growth factor beta receptor 2)
- TNXB (tenascin XB)
- ZMPSTE24 (zinc metallopeptidase STE24)

Link: http://compbio.charite.de/hpoweb/showterm?id=HP:0005111
